Gene set: ketone body catabolic process
Species: Homo sapiens
Database: Harmonizome dataset GO Biological Process Annotations 2023
Description: The chemical reactions and pathways resulting in the breakdown of ketone bodies, any one of the three substances: acetoacetate, D-3-hydroxybutyrate (beta-hydroxybutyrate) or acetone. Ketone bodies can be used as an energy source as an alternative to glucose. Utilization of ketone bodies in peripheral tissues involves conversion of acetoacetate to acetoacetyl-CoA, which is then converted to two molecules of acetyl-CoA. (Gene Ontology, GO_0046952)
Link: http://amigo.geneontology.org/amigo/term/GO_0046952
Set type: biological process
Association: gene-biological process associations from curated gene annotations
Measurement: association by literature curation

Genes (1):
- ACAT1 (acetyl-CoA acetyltransferase 1)
